Organism: Homo sapiens
Source: Enrichr library PFOCR Pathways 2023
Set type: genes read from a pathway figure of a published paper
Resource: https://pfocr.wikipathways.org/

Genes (9):
- MYC (MYC proto-oncogene, bHLH transcription factor)
- BAD (BCL2 associated agonist of cell death)
- MDM2 (MDM2 proto-oncogene)
- PDK1 (pyruvate dehydrogenase kinase 1)
- GRB2 (growth factor receptor bound protein 2)
- EGFR (epidermal growth factor receptor)
- MTOR (mechanistic target of rapamycin kinase)
- MCL1 (MCL1 apoptosis regulator, BCL2 family member)
- RICTOR (RPTOR independent companion of MTOR complex 2)

Set: PMC3695632 F3
Study: PMC3695632
